Organism: Homo sapiens
Source: CellMarker 2.0
Tissue: Umbilical cord
Condition: normal

Marker genes (1):
- Cytokeratin: experiment (PMID 2022703)

Cell type: Trophoblast cell, Umbilical cord
Cell Ontology: CL:0000351
Papers: The localization and distribution of corticotropin-releasing hormone in the human placenta and fetal membranes throughout gestation. The Journal of clinical endocrinology and metabolism 1991 (PMID 2022703)
